GOBP_REGULATION_OF_IMMATURE_T_CELL_PROLIFERATION
Mus musculus, MSigDB 2026.2.Mm, GO biological process

regulation of immature T cell proliferation

Exact source: GO:0033083

Members (13):
- Bmi1 (Bmi1 proto-oncogene, polycomb ring finger)
- Bmp4 (bone morphogenetic protein 4)
- Cd1d1 (CD1d1 antigen)
- Cdkn2a (cyclin dependent kinase inhibitor 2A)
- Erbb2 (erb-b2 receptor tyrosine kinase 2)
- Foxp3 (forkhead box P3)
- Gnrh1 (gonadotropin releasing hormone 1)
- Ihh (Indian hedgehog)
- Il1a (interleukin 1 alpha)
- Il1b (interleukin 1 beta)
- Ripk2 (receptor (TNFRSF)-interacting serine-threonine kinase 2)
- Shh (sonic hedgehog signaling molecule)
- Tmem131l (transmembrane 131 like)
